Organism: Homo sapiens
Source: DisGeNET, curated associations
Class: Disease or Syndrome

Associated genes (7):
- PIGV (phosphatidylinositol glycan anchor biosynthesis class V): score 0.74; CTD, GENOMICS_ENGLAND, ORPHANET; 1 papers
- PIGO (phosphatidylinositol glycan anchor biosynthesis class O): score 0.64; CTD, ORPHANET; 1 papers
- PGAP3 (post-GPI attachment to proteins phospholipase 3): score 0.53; CTD, ORPHANET; 1 papers
- PIGW (phosphatidylinositol glycan anchor biosynthesis class W): score 0.51; CTD, ORPHANET; 1 papers
- PIGY (phosphatidylinositol glycan anchor biosynthesis class Y): score 0.50; CTD, ORPHANET; 1 papers
- PGAP2 (post-GPI attachment to proteins 2): score 0.33; ORPHANET; 2 papers
- PIGL (phosphatidylinositol glycan anchor biosynthesis class L): score 0.30; ORPHANET; 1 papers

Disease: Hyperphosphatasia with Mental Retardation
UMLS: C1855923
